Organism: Danio rerio
Source: FishEnrichr library GO Biological Process 2018
Set type: genes annotated to a Gene Ontology biological process

Genes (31):
coa3a, coa5, cox14, cox17, cox19, cox20, foxred1, immp1l, immp2l, ndufaf1, ndufaf3, ndufaf5, ndufaf6, ndufaf7, ndufb3, ndufs5, ndufs7, ndufs8a, ndufs8b, nubpl, pet100, pet117, sco2, sdhaf2, sdhaf3,
sdhaf4, si:dkey-118j18, ttc19, uqcc2, uqcc3, uqcrb

Gene list: mitochondrial respiratory chain complex assembly (GO:0033108)
